# NR2F1

Organism: Homo sapiens
Source: miEAA, miRTarBase mature

microRNAs (2):
hsa-miR-149-5p, hsa-miR-181b-5p
